Compound: PD139578
Species: Homo sapiens
Database: Probes & Drugs

Targets (4):
- TGM1 (transglutaminase 1): biochemical pActivity 5.3
- F13A1 (coagulation factor XIII A chain): covalent; biochemical pActivity 6.74
- TGM3 (transglutaminase 3): covalent
- TGM2 (transglutaminase 2): covalent; biochemical pActivity 5.96; cellular pActivity 5.96
